# diaminopimelate transport

Organism: Escherichia coli K-12
Source: Gene Ontology annotations
Aspect: biological process
Evidence codes: IGI genetic interaction

The directed movement of diaminopimelate, the anion of 2,6-diaminoheptanedioic acid, into, out of or within a cell, or between cells, by means of some agent such as a transporter or pore.

Genes annotated directly (2):
- tcyJ (cystine ABC transporter periplasmic binding protein): acts upstream of or within, IGI with EcoCyc:EG10205 PMID:26350134
- tcyL (cystine ABC transporter membrane subunit): acts upstream of or within, IGI with EcoCyc:EG10205 PMID:26350134

Identifier: GO:0015830
Parent terms: is a carboxylic acid transport; is a nitrogen compound transport; is a fatty acid derivative transport
